primary congenital glaucoma
Homo sapiens, Harmonizome dataset DISEASES Text-mining Gene-Disease Association Evidence Scores

Xref MGI. (Human Disease Ontology, DOID_0050593)

Set type: disease
Association: gene-disease associations from automated text-mining of biomedical literature
Measurement: association by text-mining

Genes (62):
- CYP1B1 (cytochrome P450 family 1 subfamily B member 1)
- LTBP2 (latent transforming growth factor beta binding protein 2)
- MYOC (myocilin)
- LTBP3 (latent transforming growth factor beta binding protein 3)
- FOXC1 (forkhead box C1)
- PITX2 (paired like homeodomain 2)
- OPTN (optineurin)
- ADAMTS10 (ADAM metallopeptidase with thrombospondin type 1 motif 10)
- CHRDL1 (chordin like 1)
- FBXO7 (F-box protein 7)
- PAX6 (paired box 6)
- WDR36 (WD repeat domain 36)
- SLC25A6 (solute carrier family 25 member 6)
- SH3PXD2B (SH3 and PX domains 2B)
- OPTC (opticin)
- LINC00207 (long independently transcribed non-coding RNA 207)
- MLPH (melanophilin)
- MFAP2 (microfibril associated protein 2)
- CDK13 (cyclin dependent kinase 13)
- EP400 (E1A binding protein p400)
- FOXE3 (forkhead box E3)
- NF1 (neurofibromin 1)
- CYP4B1 (cytochrome P450 family 4 subfamily B member 1)
- TYRP1 (tyrosinase related protein 1)
- MT-ATP8 (mitochondrially encoded ATP synthase 8)
- TYR (tyrosinase)
- CYP1A2 (cytochrome P450 family 1 subfamily A member 2)
- SPTBN1 (spectrin beta, non-erythrocytic 1)
- CYP26A1 (cytochrome P450 family 26 subfamily A member 1)
- POMT2 (protein O-mannosyltransferase 2)
- PLOD1 (procollagen-lysine,2-oxoglutarate 5-dioxygenase 1)
- CYP4V2 (cytochrome P450 family 4 subfamily V member 2)
- FBN1 (fibrillin 1)
- APOA4 (apolipoprotein A4)
- COL4A1 (collagen type IV alpha 1 chain)
- FOXC2 (forkhead box C2)
- POMT1 (protein O-mannosyltransferase 1)
- LHCGR (luteinizing hormone/choriogonadotropin receptor)
- CEP290 (centrosomal protein 290)
- MAP1B (microtubule associated protein 1B)
- LMX1B (LIM homeobox transcription factor 1 beta)
- PROX1 (prospero homeobox 1)
- CRYGS (crystallin gamma S)
- LOXL1 (lysyl oxidase like 1)
- NTF4 (neurotrophin 4)
- NES (nestin)
- FKRP (fukutin related protein)
- GAP43 (growth associated protein 43)
- LRP2 (LDL receptor related protein 2)
- SOS1 (SOS Ras/Rac guanine nucleotide exchange factor 1)
- RBP3 (retinol binding protein 3)
- ANGPT2 (angiopoietin 2)
- FKTN (fukutin)
- ANGPT1 (angiopoietin 1)
- PIDD1 (p53-induced death domain protein 1)
- SAG (S-antigen visual arrestin)
- LIG3 (DNA ligase 3)
- DAG1 (dystroglycan 1)
- FOXP2 (forkhead box P2)
- LAMP1 (lysosome associated membrane protein 1)
- RHO (rhodopsin)
- IGF1R (insulin like growth factor 1 receptor)
